Organism: Homo sapiens
Source: Harmonizome dataset GAD Gene-Disease Associations
Set type: disease
Association: gene-disease associations curated from genetic association studies
Measurement: genetic association by data aggregation from genome-wide association and other genetic association studies

Genes (116):
- ABCA13 (ATP binding cassette subfamily A member 13)
- ABCC4 (ATP binding cassette subfamily C member 4 (PEL blood group))
- AGBL1 (AGBL carboxypeptidase 1)
- ALX4 (ALX homeobox 4)
- ARHGAP15 (Rho GTPase activating protein 15)
- ASPDH (aspartate dehydrogenase domain containing)
- AVL9 (AVL9 cell migration associated)
- BAALC (BAALC binder of MAP3K1 and KLF4)
- BANK1 (B cell scaffold protein with ankyrin repeats 1)
- BSPRY (B-box and SPRY domain containing)
- CAB39L (calcium binding protein 39 like)
- CCDC175 (coiled-coil domain containing 175)
- CCND3 (cyclin D3)
- CD200R1 (CD200 receptor 1)
- CD86 (CD86 molecule)
- CLVS1 (clavesin 1)
- CMTM7 (CKLF like MARVEL transmembrane domain containing 7)
- CNTN4 (contactin 4)
- CRACD (capping protein inhibiting regulator of actin dynamics)
- CSMD1 (CUB and Sushi multiple domains 1)
- CSMD3 (CUB and Sushi multiple domains 3)
- DAAM2 (dishevelled associated activator of morphogenesis 2)
- DAO (D-amino acid oxidase)
- DGKB (diacylglycerol kinase beta)
- DLC1 (DLC1 Rho GTPase activating protein)
- DLG1 (discs large MAGUK scaffold protein 1)
- DNAJC5B (DnaJ heat shock protein family (Hsp40) member C5 beta)
- DOCK9 (dedicator of cytokinesis 9)
- DPYSL2 (dihydropyrimidinase like 2)
- DYNC1I1 (dynein cytoplasmic 1 intermediate chain 1)
- EBF1 (EBF transcription factor 1)
- ERG (ETS transcription factor ERG)
- FAF2 (Fas associated factor family member 2)
- FHIT (fragile histidine triad diadenosine triphosphatase)
- FOXJ3 (forkhead box J3)
- FSTL4 (follistatin like 4)
- GLDC (glycine decarboxylase)
- GLYR1 (glyoxylate reductase 1 homolog)
- GNB1L (G protein subunit beta 1 like)
- GPHB5 (glycoprotein hormone subunit beta 5)
- GRB14 (growth factor receptor bound protein 14)
- GRXCR1 (glutaredoxin and cysteine rich domain containing 1)
- GSAP (gamma-secretase activating protein)
- GUCY1A2 (guanylate cyclase 1 soluble subunit alpha 2)
- GYPC (glycophorin C (Gerbich blood group))
- HGF (hepatocyte growth factor)
- HIVEP2 (HIVEP zinc finger 2)
- HPD (4-hydroxyphenylpyruvate dioxygenase)
- IRF2 (interferon regulatory factor 2)
- JOSD2 (Josephin domain containing 2)
- KCNIP1 (potassium voltage-gated channel interacting protein 1)
- KCNJ15 (potassium inwardly rectifying channel subfamily J member 15)
- KCNQ3 (potassium voltage-gated channel subfamily Q member 3)
- LGR6 (leucine rich repeat containing G protein-coupled receptor 6)
- LOC100287651
- LRMDA (leucine rich melanocyte differentiation associated)
- MAEL (maelstrom spermatogenic transposon silencer)
- MAGI1 (membrane associated guanylate kinase, WW and PDZ domain containing 1)
- MEAF6 (MYST/Esa1 associated factor 6)
- METTL21C (methyltransferase 21C, AARS1 lysine)
- MOB3B (MOB kinase activator 3B)
- MPPED1 (metallophosphoesterase domain containing 1)
- NEDD1 (NEDD1 gamma-tubulin ring complex targeting factor)
- NEGR1 (neuronal growth regulator 1)
- NELL1 (neural EGFL like 1)
- NFASC (neurofascin)
- NFXL1 (nuclear transcription factor, X-box binding like 1)
- NLRC5 (NLR family CARD domain containing 5)
- NPAS2 (neuronal PAS domain protein 2)
- NRG3 (neuregulin 3)
- OLAH (oleoyl-ACP hydrolase)
- OR11H4 (olfactory receptor family 11 subfamily H member 4)
- OR2L13 (olfactory receptor family 2 subfamily L member 13)
- OR2M2 (olfactory receptor family 2 subfamily M member 2)
- PACSIN1 (protein kinase C and casein kinase substrate in neurons 1)
- PARVB (parvin beta)
- PCCA (propionyl-CoA carboxylase subunit alpha)
- PCDH15 (protocadherin related 15)
- PCP4 (Purkinje cell protein 4)
- PNMA2 (PNMA family member 2)
- PPFIBP2 (PPFIB scaffold protein 2)
- PPL (periplakin)
- PPM1L (protein phosphatase, Mg2+/Mn2+ dependent 1L)
- PRDM16 (PR/SET domain 16)
- PRKCE (protein kinase C epsilon)
- PRKG1 (protein kinase cGMP-dependent 1)
- PTPRD (protein tyrosine phosphatase receptor type D)
- RAB7A (RAB7A, member RAS oncogene family)
- RGS5 (regulator of G protein signaling 5)
- RIN2 (Ras and Rab interactor 2)
- SLC16A9 (solute carrier family 16 member 9)
- SLC30A8 (solute carrier family 30 member 8)
- SLCO3A1 (solute carrier organic anion transporter family member 3A1)
- SMARCA2 (SWI/SNF related BAF chromatin remodeling complex subunit ATPase 2)
- SMOC1 (SPARC related modular calcium binding 1)
- SPRED2 (sprouty related EVH1 domain containing 2)
- ST8SIA2 (ST8 alpha-N-acetyl-neuraminide alpha-2,8-sialyltransferase 2)
- STK24 (serine/threonine kinase 24)
- SYNE1 (spectrin repeat containing nuclear envelope protein 1)
- TBC1D2 (TBC1 domain family member 2)
- TENM2 (teneurin transmembrane protein 2)
- TERT (telomerase reverse transcriptase)
- TFR2 (transferrin receptor 2)
- TOR3A (torsin family 3 member A)
- TRAPPC8 (trafficking protein particle complex subunit 8)
- TUBGCP6 (tubulin gamma complex component 6)
- UBN1 (ubinuclein 1)
- USH2A (usherin)
- VAMP4 (vesicle associated membrane protein 4)
- WNT3 (Wnt family member 3)
- ZAN (zonadhesin)
- ZFP64 (ZFP64 zinc finger protein)
- ZFYVE9 (zinc finger FYVE-type containing 9)
- ZHX2 (zinc fingers and homeoboxes 2)
- ZNF423 (zinc finger protein 423)
- ZNF709 (zinc finger protein 709)

Gene list: erythrocyte count
The number of red blood cells per unit volume in a sample of venous blood. (Experimental Factor Ontology, EFO_0004305)
